sphingolipid biosynthetic process
Candida tropicalis MYA-3404, Gene Ontology annotations

The chemical reactions and pathways resulting in the formation of sphingolipids, any of a class of lipids containing the long-chain amine diol sphingosine or a closely related base (a sphingoid).

Identifier: GO:0030148
Synonyms: sphingolipid anabolism; sphingolipid biosynthesis; sphingolipid formation; sphingolipid synthesis
Parent terms: is a sphingolipid metabolic process; is a lipid biosynthetic process
Child terms with annotated genes: glycosphingolipid biosynthetic process (6); ceramide biosynthetic process (4)
Aspect: biological process
Evidence codes: IEA electronic annotation

Genes annotated directly: acts upstream of or within, IEA (6):
- CTRG_00620 (ketoreductase)
- FEN1 (fatty acid elongase)
- FEN12 (fatty acid elongase)
- KSR1 (3-dehydrosphinganine reductase)
- MIT1 (mannosylinositol phosphorylceramide synthase catalytic subunit)
- SUR2 (sphingosine hydroxylase)

Further genes annotated to more specific terms (7):
- SLD1 (Sld1p)
- BMT5 (Bmt5p)
- BMT6 (Bmt6p)
- MTS1 (Mts1p)
- LAC1 (Lac1p)
- HSX11 (Hsx11p)
- LAG1 (sphingosine N-acyltransferase)
